mesodermal to mesenchymal transition involved in gastrulation (GO:0060809)
Homo sapiens, miEAA, GO Annotations indirect mature

microRNAs (92):
hsa-miR-1-3p, hsa-miR-106b-5p, hsa-miR-10a-5p, hsa-miR-10b-5p, hsa-miR-125b-5p, hsa-miR-1273h-5p, hsa-miR-1288-5p, hsa-miR-129-5p, hsa-miR-1304-5p, hsa-miR-1305, hsa-miR-149-3p, hsa-miR-16-5p, hsa-miR-1827, hsa-miR-1910-3p, hsa-miR-203a-3p, hsa-miR-22-5p, hsa-miR-30b-3p, hsa-miR-30c-1-3p, hsa-miR-30c-2-3p, hsa-miR-3122, hsa-miR-3182, hsa-miR-335-3p, hsa-miR-339-5p, hsa-miR-34a-5p, hsa-miR-3650,
hsa-miR-3671, hsa-miR-3689a-3p, hsa-miR-3689b-3p, hsa-miR-3689c, hsa-miR-377-5p, hsa-miR-383-3p, hsa-miR-3913-5p, hsa-miR-3929, hsa-miR-425-3p, hsa-miR-4421, hsa-miR-4478, hsa-miR-450a-1-3p, hsa-miR-4514, hsa-miR-4649-3p, hsa-miR-4659a-3p, hsa-miR-4659b-3p, hsa-miR-4684-5p, hsa-miR-4692, hsa-miR-4722-5p, hsa-miR-4728-5p, hsa-miR-4742-3p, hsa-miR-4768-3p, hsa-miR-4790-3p, hsa-miR-485-5p, hsa-miR-490-3p,
hsa-miR-5193, hsa-miR-548ac, hsa-miR-548at-3p, hsa-miR-548at-5p, hsa-miR-548ay-3p, hsa-miR-548bb-3p, hsa-miR-548c-3p, hsa-miR-548d-3p, hsa-miR-548h-3p, hsa-miR-548z, hsa-miR-5694, hsa-miR-5699-3p, hsa-miR-593-3p, hsa-miR-607, hsa-miR-6086, hsa-miR-6507-3p, hsa-miR-6511a-5p, hsa-miR-6513-5p, hsa-miR-660-3p, hsa-miR-665, hsa-miR-671-3p, hsa-miR-6732-3p, hsa-miR-6746-5p, hsa-miR-6765-5p, hsa-miR-6771-5p,
hsa-miR-6779-5p, hsa-miR-6780a-5p, hsa-miR-6785-5p, hsa-miR-6788-5p, hsa-miR-6799-5p, hsa-miR-6808-5p, hsa-miR-6818-3p, hsa-miR-6883-5p, hsa-miR-6884-5p, hsa-miR-6893-5p, hsa-miR-6895-3p, hsa-miR-7106-5p, hsa-miR-7160-5p, hsa-miR-7851-3p, hsa-miR-7855-5p, hsa-miR-887-5p, hsa-miR-940
